Gene set: layer II of piriform cortex
Species: Homo sapiens
Database: Harmonizome dataset Allen Brain Atlas Prenatal Human Brain Tissue Gene Expression Profiles
Set type: tissue
Association: gene-tissue associations by differential expression of gene across tissues
Measurement: gene expression by microarray

High expression (200):
CA7, ZC2HC1B, LNP1, BDKRB1, NDST4, EIF1B, PID1, SMPD5, CCNYL1, LCT, OPCML, ALB, LYPD4, FGFBP2, EIPR1, C11orf71, CARTPT, ST8SIA6, IL1RAPL1, TAF7L, HS3ST1, UNC45B, MAGI3, AREG, SSX5,
CYP1A1, DMC1, PSMG3, TNFSF13, COLGALT2, SGCG, TNFRSF17, STAU2, CAPN5, CPNE6, CRY2, GADL1, RAB40B, KCNF1, RNF14, OR11H6, AP1S2, LANCL2, SDHAF1, NRL, MAGEA8, NANOG, HDAC6, DEFB107B, PNMT,
LMO3, EGR4, PTPN4, ENC1, MXD1, GMPR2, CATSPERG, TRIML2, AKAIN1, MC3R, ABCA4, LRRC19, C2CD4D, PYHIN1, DCAF8, OR6N1, H1-6, LINC01096, C6orf141, GRIA3, LOC100132062, ZBTB34, LOC100133315, SNAP25, CCL20,
PCDHAC1, CHMP1A, FCMR, CNTN4, TSPAN1, SPRYD3, KLHDC3, NDUFAB1, FLJ40712, ACTR1B, VMP1, GPR26, CARD10, HGF, LANCL1, HLA-DQA2, MRPL3, SYDE2, GSX2, NAPB, SLC6A15, ADCY8, DGKZ, PCDH15, DERA,
CACNG3, PTK2B, QPCTL, LRRK1, CA9, KDELR3, CFHR5, NACC2, FAM171A2, CD244, SMIM43, WFDC11, SPHKAP, BCAT1, OXLD1, CAMK4, PNLIP, BABAM1, TP53TG5, ALDH1A2, VILL, KCNJ4, TACSTD2, MCRS1, MEF2A,
DPY19L2P4, SLC35F1, CCR2, CRISP1, CTSO, MSMB, CD1E, TOMM70, PM20D1, HUS1B, UBAC1, LPAR3, TREM1, GALNT2, MFSD6, IPCEF1, MOGS, ZNF554, ANKRD45, SLC7A5P2, LVRN, COL24A1, PLPPR2, LYSMD4, KCNH5,
LYRM9, LEMD3, SLC25A53, HRH4, CEP68, TBX22, USP2, AADACL4, HTR2A, CDH12, CCDC149, ARHGAP44, PTGR1, FBXO40, ACKR3, ZDHHC16, SGK1, TBC1D2, TNFSF18, MC5R, LINC01590, CCDC178, KCNJ1, GATA5, HIPK3,
ATRNL1, DEDD2, EFNB2, MMP7, CDKN1A, ARV1, ADGRL3, UCN, SYCE1, GOLGA8IP, CPTP, MIER3, THAP3, ADGRB1, PEX5L, BATF3, CENPBD2P, BRINP3, PROK2, HTR3B, MLPH, B3GLCT, PRR27, LOC389332, GNAT2

Low expression (218):
TNRC6A, SCAF11, CCDC93, NRP1, PURB, ZNF101, DISP1, CD33, MMP25, RAP2C, TRIM42, ABCB1, RRS1, PRM3, OLFML2A, RMND1, ATP11A, ECSCR, CA5B, STAT5A, PIRT, DAB2, LCP2, CARD6, PLAT,
APOL6, HCLS1, CD300A, CARD8, KIF26B, RASGRP3, FLI1, SERPINB8, ZC3HAV1L, SERPINF2, TGFBR2, WASHC2C, IKZF2, XAF1, SPRING1, IFI16, TMEM260, VAMP5, PDE6H, PTCD3, IL3RA, FBN1, CSMD2, OSM, C1orf162,
MT4, ZNF425, SPECC1, TEK, AHNAK, VEGFA, PALD1, TSLIG3B, TJP2, GPRC5C, FBXO10, ANKS6, CLEC4E, DPEP1, NIBAN1, OLR1, CGNL1, INPP5D, KCNQ4, MSMP, SLC26A2, KLF16, PZP, TEP1, TMEM109,
PRKCH, IRX2-DT, CTNNA3, CNTRL, ZSCAN12P1, ELANE, APOL3, GIMAP5, DOCK7, RHOQ, GIMAP8, MECP2, NFXL1, PTPRB, RTP2, LRRC25, TNFRSF14, CSF2RB, IFI44, NBPF15, CPA3, TMCC3, JPT2, SFMBT2, GYPA,
MANSC4, NCAPG, OR8B2, SLC8B1, ATP7B, IL4R, PRKACG, FAM124B, CD14, PDIA5, EPB41L4A, ABI3, TMEM92, MFSD2A, PHF10, CRYGS, ABHD14B, NAA16, FRMD8, TMEM204, LTC4S, GPATCH11, TBC1D2B, NATD1, ZFP36,
CDR2L, HCG18, CYREN, COX7B2, FPR1, MYL12A, PTPRCAP, SIGLEC14, IQGAP1, XYLT2, POLR3G, GDF6, BCL6B, CRX, OR2F1, SBF1P1, PDGFRB, ZNF395, RCSD1, ARHGAP11A, IFNAR2, PARD6B, CRNN, SRARP, EDN1,
KIF13B, ASCC3, PARVG, CPSF4L, NRG1, GADD45B, FNBP1, S100A8, LOC645752, GBP3, KCNH8, XPNPEP3, SASH3, HDAC7, SLCO2B1, SLC7A7, OXER1, FDCSP, RANBP17, ZNF655, BCAR3, TNRC6C, SLC16A12, ST6GALNAC1, CHODL,
SLC2A7, POTEA, PODN, HIC1, LAMA5, LMNA, F13A1, OR6C65, MIMS2, ABCG2, FOLR2, KDR, CD163, MMRN2, WDR4, FBXW8, SLC38A5, YOD1, MNS1, KDM7A, NES, SMAD6, HOGA1, SAV1, SCGB1D4,
ELN, FLT1, CDR1, GIMAP2, TNFRSF25, AGER, UBE2L3, FAM9B, EML4, PTPN6, CAVIN1, IRF7, ING3, PIP, FUT3, LOC154761, LCK, NKD1
